# TLK1 (tousled like kinase 1)

Organism: Homo sapiens
Source: KEA3, Cheng.PPI library
Content: binding partners compiled by Cheng and colleagues

Interacting proteins (11):
ASF1A, ASF1B, AURKA, CHEK1, ELAVL1, H1-1, MBP, SNAP23, TLK2, UBE3C, YWHAE
